# taurine-ursodeoxycholate conjugate

Organism: Homo sapiens
Source: Harmonizome dataset CTD Gene-Chemical Interactions
Set type: chemical
Association: gene-chemical associations by manual literature curation
Measurement: association by literature curation

Genes (9):
- BAX (BCL2 associated X, apoptosis regulator)
- BCL2 (BCL2 apoptosis regulator)
- CASP3 (caspase 3)
- E2F1 (E2F transcription factor 1)
- LEP (leptin)
- MDM2 (MDM2 proto-oncogene)
- NFE2L2 (NFE2 like bZIP transcription factor 2)
- TGFB1 (transforming growth factor beta 1)
- TP53 (tumor protein p53)

Link: http://ctdbase.org/detail.go?type=chem&acc=C030141
